Matrix metalloproteinase-21 (MMP-21)
Therapeutic Target Database, literature-reported target

Gene: MMP21
Synonyms: MMP
Class: Peptidase
EC number: EC 3.4.24.-
Function: May act as a negative regulator of the NOTCH-signaling pathway. Cleaves alpha-1-antitrypsin. Plays a specialized role in the generation of left-right asymmetry during embryogenesis.

Drugs by highest clinical status
Discontinued in Phase 2: GM6001 (inhibitor)
Investigative: N-hydroxy-2,3-bis(phenylsulfonamido)propanamide (inhibitor); 3-(4-(2-phenylethynyl)benzoyl)pentanoic acid (inhibitor); 2-(Biphenyl-4-ylsulfonyl)N-hydroxybenzamide (inhibitor); [2-(Biphenyl-4-sulfonyl)phenyl]acetic Acid (inhibitor); N-Hydroxy-2-(4-phenoxy-benzenesulfonyl)benzamide (inhibitor); SR-973 (inhibitor); IK-862 (inhibitor)
